3-hydroxyisobutryl-CoA hydrolase deficiency
Danio rerio, Alliance of Genome Resources disease annotations

An amino acid metabolic disorder characterized by severely delayed psychomotor development, neurodegeneration, increased lactic acid, and brain lesions in the basal ganglia that has material basis in homozygous or compound heterozygous mutation in the HIBCH gene on chromosome 2q32.

Identifier: DOID:0060949
Synonyms: 3-hydroxyisobutyryl-CoA hydrolase deficiency; Beta-Hydroxyisobutyryl CoA Deacylase Deficiency; HIBCHD; HIBCH Deficiency; Methacrylic Acid Toxicity; Methacrylic Aciduria
Parent terms: is a autosomal recessive disease; is a Multiple Abnormalities; is a amino acid metabolic disorder
Evidence codes: IEA electronic annotation

Associated genes (1):
- hibch (3-hydroxyisobutyryl-CoA hydrolase): implicated via orthology, IEA based on HIBCH (Hsa)
